# T cell antigen processing and presentation

Organism: Homo sapiens
Source: Gene Ontology annotations
Aspect: biological process
Evidence codes: IEA electronic annotation; ISS sequence or structural similarity

The process in which a T cell expresses antigen (peptide or lipid) on its cell surface in association with an MHC protein complex.

Genes annotated directly (1):
- RFTN1 (raftlin, lipid raft linker 1): involved in, ISS; IEA

Identifier: GO:0002457
Synonyms: T lymphocyte antigen processing and presentation; T-cell antigen processing and presentation; T-lymphocyte antigen processing and presentation
Parent terms: is a antigen processing and presentation; part of T cell mediated immunity
